Organism: Homo sapiens
Source: Harmonizome dataset GeneRIF Biological Term Annotations
Set type: biological term
Association: gene-biological term associations from literature-supported statements describing functions of genes
Measurement: association by literature curation

Genes (9):
ATF7IP KDM3A PTEN MBP SETDB1 RNASE3 MMP9 DDAH2 NRDC

Gene set: dimethyl
